Set: MP_ABNORMAL_RESPIRATORY_FUNCTION
Species: Mus musculus
Database: MSigDB 2026.2.Mm, Mammalian Phenotype Ontology
Description: anomaly in any measure of the processes involved in respiration
Exact source: MP:0002327

Members (409):
Abca1 Abca3 Acan Ace2 Ache Ackr3 Ada Adam17 Adamts7 Adamtsl2 Adgrf5 Adk Adora3 Agl Aldh1a3 Aldoc Alk Alpl Anxa1 Apbb1ip Apoe Aqp5 Arap1 Arid4a Arl6
Asap1 Asb4 Ascl1 Atoh1 Atp1a3 Atp2b1 Atp7a Bach2 Barx1 Bdnf Bpnt2 Braf Bsg C3ar1 Calca Card11 Cav1 Cby1 Cc2d1a Ccr1 Ccr2 Ccr3 Ccr4 Cdk5 Cdk7
Cdkn1c Cebpa Ces1c Chd2 Chrnb2 Chrng Chst11 Cisd2 Clca1 Clec1b Col1a1 Col2a1 Col4a1 Col5a2 Col6a1 Cox4i2 Cpeb2 Cpeb4 Crb3 Crhr1 Cul7 Cxcr2 Cyld Cyp1a2 Cyp26b1
Cyth4 Dach1 Dbnl Dbt Dcaf15 Dcc Ddi2 Derl2 Dgkd Dhcr7 Disp1 Dlg1 Dlx2 Dlx5 Dmrt2 Dnah5 Dnm1l Dpp4 Drd2 Dscam Dsg3 Dvl3 E2f3 Ednrb Eef2kmt
Efemp2 Egfr Egr2 Elk3 Eng Enpp1 Epas1 Epc2 Eps15l1 Exph5 Fam167a Fam219a Fam221a Fas Fbln1 Fbn1 Fbxw8 Fendrr Fgf10 Fgf9 Fgfr2 Fgfr3 Fgfrl1 Fkbp1a Fkbp8
Flnb Fnip1 Foxd1 Foxf1 Foxg1 Foxp2 Foxp3 Fras1 Frrs1l Fscn1 Fstl1 Fzd3 Gad1 Git1 Gja1 Gli3 Glra1 Gls Gnas Gorab Gphn Gpr4 Grem1 Grin1 Grk5
Gsc Gstcd Gsx2 Gt(ROSA)26Sor Gtf2ird1 Gyg1 Hc Hck Hcrt Hey2 Hif1an Hmgn5 Hmox2 Hoxa5 Hoxb2 Hoxb4 Hspa5 Hspg2 Icam2 Ifng Igf2r Ighmbp2 Il10 Il13ra1 Il17rb
Il33 Il4 Il4ra Il5 Ilf3 Inppl1 Irx1 Ism1 Itga9 Itpa Jag2 Jak1 Jarid2 Kat2a Kcna2 Kcnj2 Kcnj3 Kcnn3 Kdm6a Kif5a Kifbp Kit Kl Klf7 Ky
Lactb2 Lama2 Lamc2 Lamp3 Ldb3 Lmna Lmod2 Lpar2 Lpcat1 Ltb4r1 Ltbp4 Ltn1 Mafb Man1a2 Mapk6 Marchf8 Matr3 Mcm2 Mcrip1 Mdfi Mdfic Mecp2 Mfap4 Mir199a-2 Mir34a
Mmut Mn1 Mpig6b Mpl Msx1 Mtm1 Muc4 Muc5b Mycbp2 Mycn Myd88 Myf6 Myh11 Nabp2 Nalcn Napa Ndn Ndst1 Ndufs4 Nedd4l Nemf Neu1 Nfib Ngfr Nkx3-2
Nos1 Nos3 Nosip Npas3 Npsr1 Nr3c1 Nrxn1 Ntrk2 Nucks1 Nudt19 Ola1 Olig2 Or51e2 P2ry14 Pald1 Pamr1 Parl Parp12 Pax3 Pax9 Pds5a Pds5b Pex10 Pex13 Pex5
Pfn4 Phf14 Phox2a Phox2b Phpt1 Pitx3 Pkd1 Pla2g4a Plaa Plagl1 Ppme1 Prdm16 Prdm8 Prkcq Prkn Prop1 Prox1 Prrx1 Ptger2 Ptges3 Ptpn6 Rapsn Rarb Rb1 Rcn3
Riox2 Rmrp Robo3 Ror1 Ror2 Runx3 Rxfp2 Ryr1 Sall3 Scg5 Scn10a Scn1a Scn2a Scn4a Scn8a Scnn1a Scube3 Sepsecs Serpinb3a Serpinb9 Sfn Sftpb Sftpc Sgca Sgcd
Sgcg Sim2 Sirt1 Six1 Slc27a4 Slc38a2 Slc5a3 Slc6a9 Slco4c1 Slit3 Smpd1 Smpd3 Sox11 Sox14 Sox2 Sox5 Sox6 Sox9 Sp7 Spag17 Spred1 Srrm4 Sstr4 Stard7 Stat6
Sting1 Stk10 Stk40 Suco Sulf2 Syt17 Taar6 Tacr1 Tbx18 Tbx21 Tbx22 Tbxa2r Tcf15 Tcf21 Tcof1 Tgfa Tgfb2 Tgfb3 Thpo Thrb Ticam1 Timp3 Tlr2 Tlr3 Tlr4
Tlx3 Tmem38b Tnfaip6 Tnfrsf1a Tnni3 Tnrc6c Tph1 Tph2 Tpp1 Tpsg1 Traj18 Trex1 Trpa1 Trps1 Trpv4 Tshz1 Tshz3 Tslp Ttl Ttll13 Tubb2b Tubb3 Unc13a Unc80 Vegfa
Wfdc2 Wiz Zeb1 Zfand5 Zfhx4 Zfp35 Zim1 Zscan10 Zswim8
